anterior midgut
Homo sapiens, Harmonizome dataset TISSUES Text-mining Tissue Protein Expression Evidence Scores

Set type: tissue
Association: protein-tissue associations from automated text-mining of biomedical literature
Measurement: association by text-mining

Genes (43):
- CTSL (cathepsin L)
- ZFR (zinc finger RNA binding protein)
- TMEM38A (transmembrane protein 38A)
- HMGCS1 (3-hydroxy-3-methylglutaryl-CoA synthase 1)
- HMGCS2 (3-hydroxy-3-methylglutaryl-CoA synthase 2)
- CTRL (chymotrypsin like)
- SNRPD2 (small nuclear ribonucleoprotein D2 polypeptide)
- HMGA1 (high mobility group AT-hook 1)
- ACAT2 (acetyl-CoA acetyltransferase 2)
- CPA2 (carboxypeptidase A2)
- GALNT12 (polypeptide N-acetylgalactosaminyltransferase 12)
- CTSV (cathepsin V)
- PRCP (prolylcarboxypeptidase)
- SNRPD1 (small nuclear ribonucleoprotein D1 polypeptide)
- DNAH8 (dynein axonemal heavy chain 8)
- ATP11A (ATPase phospholipid transporting 11A)
- CPD (carboxypeptidase D)
- LAP3 (leucine aminopeptidase 3)
- NPS (neuropeptide S)
- AMPD2 (adenosine monophosphate deaminase 2)
- HMGCR (3-hydroxy-3-methylglutaryl-CoA reductase)
- CCK (cholecystokinin)
- ACAT1 (acetyl-CoA acetyltransferase 1)
- NPEPPS (aminopeptidase puromycin sensitive)
- CA8 (carbonic anhydrase 8 (inactive))
- TREH (trehalase)
- FDPS (farnesyl diphosphate synthase)
- CTSS (cathepsin S)
- CPA6 (carboxypeptidase A6)
- AKR1C3 (aldo-keto reductase family 1 member C3)
- SERPIND1 (serpin family D member 1)
- SLC4A1 (solute carrier family 4 member 1 (Diego blood group))
- CPB1 (carboxypeptidase B1)
- SLC11A2 (solute carrier family 11 member 2)
- ADSL (adenylosuccinate lyase)
- CTSD (cathepsin D)
- TGM2 (transglutaminase 2)
- PRDX5 (peroxiredoxin 5)
- PPY (pancreatic polypeptide)
- POR (cytochrome p450 oxidoreductase)
- TAP1 (transporter 1, ATP binding cassette subfamily B member)
- REL (REL proto-oncogene, NF-kB subunit)
- PIGY (phosphatidylinositol glycan anchor biosynthesis class Y)
